Organism: Gallus gallus
Source: Gene Ontology annotations
Aspect: biological process
Evidence codes: IEA electronic annotation

Genes annotated directly (3):
- CAPN2 (calpain 2): involved in, IEA
- ADAM10 (ADAM metallopeptidase domain 10): involved in, IEA
- PSEN1 (presenilin 1): involved in, IEA

GO term: protein catabolic process at postsynapse
The chemical reactions and pathways resulting in the breakdown of a protein at a postsynapse.
Identifier: GO:0140249
Parent terms: is a protein catabolic process at synapse
